# proton-transporting two-sector ATPase complex, catalytic domain

Organism: Homo sapiens
Source: Gene Ontology annotations
Aspect: cellular component
Evidence codes: IEA electronic annotation

A protein complex that forms part of a proton-transporting two-sector ATPase complex and catalyzes ATP hydrolysis or synthesis. The catalytic domain (F1, V1, or A1) comprises a hexameric catalytic core and a central stalk, and is peripherally associated with the membrane when the two-sector ATPase is assembled.

Genes annotated directly (2):
- ATP6V1E1 (ATPase H+ transporting V1 subunit E1): part of, IEA
- ATP6V1E2 (ATPase H+ transporting V1 subunit E2): part of, IEA

Further genes annotated to more specific terms (11):
- ATP6V1A (ATPase H+ transporting V1 subunit A)
- ATP6V1B1 (ATPase H+ transporting V1 subunit B1)
- ATP6V1B2 (ATPase H+ transporting V1 subunit B2)
- ATP6V1C1 (ATPase H+ transporting V1 subunit C1)
- ATP6V1C2 (ATPase H+ transporting V1 subunit C2)
- ATP6V1D (ATPase H+ transporting V1 subunit D)
- ATP6V1F (ATPase H+ transporting V1 subunit F)
- ATP6V1G1 (ATPase H+ transporting V1 subunit G1)
- ATP6V1G2 (ATPase H+ transporting V1 subunit G2)
- ATP6V1G3 (ATPase H+ transporting V1 subunit G3)
- ATP6V1H (ATPase H+ transporting V1 subunit H)

Identifier: GO:0033178
Parent terms: is a membrane protein complex; part of proton-transporting two-sector ATPase complex
Child terms with annotated genes: proton-transporting V-type ATPase, V1 domain (13)
